# frontal bossing

Organism: Homo sapiens
Source: Harmonizome dataset HPO Gene-Disease Associations
Set type: phenotype
Association: gene-phenotype associations by mapping disease genes to disease phenotypes
Measurement: association by data aggregation

Bilateral bulging of the lateral frontal bone prominences with relative sparing of the midline. (Human Phenotype Ontology, HP_0002007)

Genes (213):
TRPV4 SLC26A2 SMOC1 COL11A1 GCDH ACOX1 TWIST1 FNBP4 OCRL CTSK PIGL MOCS2 KRAS BUB3 HOXD13 DYNC2I2 PPM1B MPST FAM111A POLR1C PTEN SKIC3 MEGF8 RMRP FANCD2
SLX4 FGFR1 ALPL FANCA CYP2R1 DYNC2H1 PTCH2 GLB1 FLNA PTH1R SLC34A3 SEC23A HBA2 COL1A1 TBX4 WNT5A LEMD3 CDKN1C SLC3A1 IFT80 KPTN CAMKMT DYNC2I1 SNX10 ARX
POR PDHA1 PREPL B3GAT3 PTHLH TBX2 CTNS LIFR EDA GPC6 KCNJ1 DDR2 PIK3R2 FLNB FANCB LBR FANCI BUB1B IKBKG FGFR3 TCF12 CHRNA7 POU1F1 EDA2R PLA2G6
MAP2K2 MID1 AMER1 KCNAB2 PRDM16 MED12 KIF7 MMP2 ADK NFIX WASHC5 RECQL4 SATB2 TRIP11 DHCR24 COL1A2 COL10A1 FOXC1 COL2A1 RUNX2 PIK3CA PTDSS1 WDR19 PTCH1 PALB2
IDUA RAD51C GNS SOST TRAF6 TRIM37 EBP ITCH SUFU DSE INPPL1 MBTPS2 TCOF1 ATP6V0A2 PEX7 ALX4 ANTXR1 GLI3 NSD2 NFKBIA FANCM ROR2 ERCC4 SETBP1 GNE
FBN2 STAT3 FANCL ORC1 HDAC4 EFNB1 TBCE SKI POLR1D PYCR1 MAP2K1 OFD1 LETM1 YWHAE ERF PIK3R1 FH H19 TCIRG1 HMGA2 TRPS1 BRAF AMACR HBA1 MAN2B1
BUB1 EDARADD ATIC PHEX BRCA2 LRP4 GABRD FMR1 CCDC8 NPR2 OBSL1 NELFA C12orf57 CEP57 CCDC22 CUL7 ANKRD11 KIF22 FANCG IFT43 CYP27B1 HRAS DLX3 B3GLCT FANCE
UPF3B TMEM216 IFT122 NSD1 OPHN1 WDR35 FLII FUCA1 MOCS1 BRWD3 HSD17B4 CREBBP GK PAFAH1B1 HDAC6 TGFB1 RPS6KA3 AIP PITX2 MSX2 MMP14 MBD5 RAI1 FBN1 VDR
FANCF EDAR BRIP1 PEX5 DDX59 FANCC FGFR2 SOX2 D2HGDH CLCN7 ALDH18A1 CRPPA NEU1

Link: http://compbio.charite.de/hpoweb/showterm?id=HP:0002007
